GLIS1 (GLIS family zinc finger 1)
Homo sapiens, ChEA3 tissue library, retina

Content: genes co-expressed with the factor in samples of this tissue

Co-expressed genes (300):
LPCAT2, SYNC, RARG, FAM20C, DOK1, SIX1, HTATSF1P2, MMP2, PRR16, GJD3, RPS6KA2, CAV1, ALG1L6P, LMNA, HEXIM1, SPOCK1, MYOF, RUNX2, KCNK2, AC234582.2, KCNIP3, CSF1, ARTN, PCDHGA11, RP11-550F7.1,
RP11-761N21.2, PRSS23, CALHM2, TRAM2, PSMD4P1, MSRB3, MTX1LP, ABC13-48559800H2.1, S100A16, DCBLD1, IQCJ-SCHIP1, SFRP1, STC2, RP11-101E5.7, VCL, EMP3, FN1, FOXD1, FTH1P15, DYSF, IFNA1, TMEM171, FOXC2, CAVIN1, TRIOBP,
RP11-77K12.1, EHD2, DENND10P1, TGFB1I1, RGS4, IFNWP19, SH3RF1, MYO18A, AHRR, CBR3, KLHL5, ADAMTSL1, VEGFC, ITGB1, TAX1BP3, FOXS1, CCDC190, UCN2, PDLIM7, ANXA2, CBLN3, FAM114A1, IKBKE, INHBA, FLOT1,
HSPB1P1, AXL, RP11-989E6.13, RIN1, ETHE1, CMKLR2, DAMA-236L13.20, CDC42EP3, NRP1, VCAN, BAG3, FHOD1, KCNN4, PML, CSPG4P13, FOXE1, GNAI2, SNRPEP4, RP11-100G15.7, LGALS1, SYNJ2, TAGLN2P1, GGN, LMO7, NKX3-2,
MAMSTR, ITGA5, P2RX6P, ARHGAP18, CYP2F2P, G6PD, MSMP, HSF2BP, TM4SF1, RP11-101E3.5, PYROXD2, RRBP1, LXN, MEGF6, CSPG4, CCBE1, DSTN, C11orf68, BANK1, TPM2, TMEM256-PLSCR3, DAB2, RP11-350J20.9, CKS1BP3, CREB3L1,
TAGLN2, NMI, ZCCHC24, ALCAM, ERCC6, VEPH1, CGB8, RP11-261C10.7, TOR4A, NGF, MLPH, WNT5B, B3GNT9, FHL3, HTR1D, IGFBP7, MRC2, LAMC1, CTD-2583A14.9, GALNT2, TNFRSF10D, RSU1, TNFRSF1A, PCED1B, CREB3L2,
MEMO1P1, ITGB5, GDF6, UBA7, OLFML2A, CHRDL1, PMS2P10, SLC29A1, SIM2, FHL2, ATOH8, TPM1, FAH, CTXN1, GBP1, FBN1, CAPN2, MARVELD1, RHBDF1, TLN1, PLPP4, AC096582.9, S100A3, STK17B, GAS6,
DRAP1, CCDC85B, DNMBP, TNFRSF11A, CFL1, TPM4, TNS2, ANO10, SEC24D, P2RX6, RP11-295K3.1, TRIM8, ZNF575, KCTD4, RP11-686D22.3, DLX5, UGDH, CKLF-CMTM1, TK2, TMEM255B, CHST3, GCNT1, ERLIN1, WNT10B, ID3,
ELK3, GOLGA8G, SLC26A4, CFAP45, PLIN3, SH3BP4, STEAP3, ANTXR2, TLR4, FKBP9, SLC9A7P1, RP11-603B24.2, CD151, HPCAL1, GLIPR1, NIBAN2, RASA3, IGFBP6, MXRA8, NACC1, ADAMTS12, BAX, NEXN, PARVA, PCDHGC5,
MTMR11, ACTN4, CNN2P9, FAP, TRIM16, AKR1B10, CCR7, EEF1DP2, ARL14, SHC3, PLAC1, SUSD5, PLK2, SHOX2, MYL6, ITGA3, TCAF2P1, FAM86DP, NAV1, WASHC2FP, RP11-540D14.8, SH3BGRL3, GBP3, IRF2BPL, ADAM21,
LRRC8E, CMTM7, PDCD1LG2, CIMAP1C, RP1-199J3.5, PLCB3, CSRP1, CNN2, VAMP5, ZYX, GAS2L1, DLG1, CITED2, ATP8B1, GALNT16, NR2F2, NKX2-5, ACOT2, GIP, RRAS, LOXL2, CLMP, POGLUT3, GPR39, SLC20A1,
TWIST2, RP11-544O24.2, VIM, CCDC9B, NHERF2, MAP3K14, AC003006.7, KANK2, STAT6, ARPC4, KRT81, FOXA1, SNAI1, SPOCD1, RAB27B, IFNA8, RP4-583P15.14, C12orf75, ILK, RP4-576H24.4, RP13-128O4.3, STK17A, QSOX1, SDC3, PAPSS2
